Spinocerebellar ataxia type 1 ORPHA:98755
Homo sapiens, Enrichr library Orphanet Augmented 2021

Set type: genes associated with a disease
Resource: http://www.orphadata.org/

Genes (101):
SLC8A1, SUSD6, PTPRE, LNPEP, SAMD9L, GBP1, FBXO32, MEGF9, ANKRD44, PIK3IP1, PCGF5, PNRC1, ARHGEF3, SOD2, CARINH, SYNE3, MAP3K5, MAML2, MARF1, GPR155, TLR4, P2RX7, ABCA5, AKAP13, AAK1,
TACC1, SYNE1, GSAP, DENND4A, FGL2, ALPK1, ZBTB38, IL6ST, DPYD, PAG1, VPS13C, CYLD, STAT2, DNAH1, HECA, IFI44L, SERINC1, KIAA0513, RNF19A, ANKRD12, HIVEP2, DOCK10, ATXN1, MAP3K2, YPEL2,
TCP11L2, ZBTB20, CREBRF, PIK3R1, BLTP1, CPEB2, APOL6, KAT2B, BCL6, KLHDC1, CSF1R, HIPK3, BMAL1, ARHGAP26, ARID5B, N4BP2L2, ARHGAP31, SMARCA2, JAK2, UBL3, SLFN5, LDLRAD4, CLIP4, IFNAR1, LYST,
IDS, JAK1, CFLAR, PHC3, FRY, AHNAK, LRRK2, SOS2, CPEB4, XAF1, AHR, BRD10, NCOA1, FOSL2, KLF9, CALCOCO1, PCNX1, TET2, GBP2, ARAP2, CCSER2, CPQ, PLCL1, PLEKHM3, MAF,
RORA
